Organism: Homo sapiens
Source: GenCC gene-disease validity submissions

Genes (1):
- CYP11B2 (cytochrome P450 family 11 subfamily B member 2): strong (autosomal recessive, Labcorp Genetics (formerly Invitae)) PMID:203400 PMID:610600

Disease: corticosterone methyloxidase type 2 deficiency
Identifier: MONDO:0012524
